microRNA set: TBC1D22B
Species: Homo sapiens
Database: miEAA, miRTarBase mature

microRNAs (33):
hsa-miR-548ay-3p hsa-miR-548am-3p hsa-miR-7113-5p hsa-miR-548j-3p hsa-miR-6776-3p hsa-miR-548aa hsa-miR-548h-3p hsa-miR-548ah-3p hsa-miR-548ae-3p hsa-miR-548bb-3p hsa-miR-211-3p hsa-miR-4803 hsa-miR-548aq-3p hsa-miR-215-5p hsa-miR-6753-5p hsa-miR-192-5p hsa-miR-7845-5p hsa-miR-548t-3p hsa-miR-548ac hsa-miR-122-5p hsa-miR-548as-3p hsa-miR-335-5p hsa-miR-423-3p hsa-miR-548z hsa-miR-548d-3p
hsa-miR-548ap-3p hsa-miR-497-3p hsa-miR-548at-3p hsa-miR-548x-3p hsa-miR-548aj-3p hsa-miR-4733-3p hsa-miR-1255b-2-3p hsa-miR-5591-3p
